Organism: Xenopus tropicalis
Source: Alliance of Genome Resources disease annotations
Evidence codes: IEA electronic annotation

Associated genes (1):
- cdc6 (cell division cycle 6): implicated via orthology, IEA based on CDC6 (Hsa)

Disease: Meier-Gorlin syndrome 5
A Meier-Gorlin syndrome that has material basis in homozygous or compound heterozygous mutation in the CDC6 gene on chromosome 17q21.
Identifier: DOID:0080516
Synonyms: MGORS5
Parent terms: is a autosomal recessive disease; is a Meier-Gorlin syndrome
